SEC16B (Homo sapiens): relations recorded in curated interaction databases

SEC16B interacts with ALG3 (IntAct) [PMID 29547901]; CUL4A (BioGRID) [PMID 32235678]; FBXO7 (BioGRID) [PMID 27503909]; POTEF (IntAct/BioGRID) [PMID 28514442, 33961781]; RAF1 (BioGRID) [PMID 36244648]; SEC13 (IntAct/BioGRID/HPRD) [PMID 16189514, 25416956, 28514442, 32296183, 33961781]; SLC25A31 (BioGRID) [PMID 33961781]; SRPK2 (BioGRID) [PMID 26167880].